Organism: Homo sapiens
Source: miEAA, miRTarBase mature

microRNAs (44):
hsa-miR-6840-3p, hsa-miR-2114-5p, hsa-miR-5698, hsa-miR-4638-5p, hsa-miR-4309, hsa-miR-4705, hsa-miR-6764-5p, hsa-miR-4735-5p, hsa-miR-1255b-5p, hsa-miR-4308, hsa-miR-188-3p, hsa-miR-4433b-5p, hsa-miR-3691-5p, hsa-miR-3650, hsa-miR-4438, hsa-miR-4480, hsa-miR-3691-3p, hsa-miR-1255a, hsa-miR-6744-5p, hsa-miR-1260b, hsa-miR-4670-3p, hsa-miR-7977, hsa-miR-6499-3p, hsa-miR-4726-3p, hsa-miR-504-3p,
hsa-miR-1307-3p, hsa-miR-3156-3p, hsa-miR-411-5p, hsa-miR-1260a, hsa-miR-6504-3p, hsa-miR-4695-3p, hsa-miR-1915-3p, hsa-miR-1224-3p, hsa-miR-361-3p, hsa-miR-590-3p, hsa-miR-122-5p, hsa-miR-3689d, hsa-miR-7151-3p, hsa-miR-3198, hsa-miR-3149, hsa-miR-4292, hsa-miR-143-5p, hsa-miR-6791-5p, hsa-miR-4775

microRNA set: TNFSF14
